aortic valve stenosis
Mus musculus, Mouse Genome Informatics, Mammalian Phenotype annotations of single-gene genotypes

abnormal narrowing or constriction of the aortic valve

Identifier: MP:0006117
Synonyms: aortic semi-lunar valve stenosis; aortic semilunar valve stenosis; aortic valvar stenosis; left arterial valve stenosis; left semi-lunar valve stenosis; left semilunar valve stenosis
Parent terms: is a abnormal aortic valve morphology; is a heart left ventricle outflow tract stenosis; is a semilunar valve stenosis

Genes whose perturbation gives this phenotype (20):
- Klf3 (Kruppel-like transcription factor 3 (basic)): Klf3<m1Cmhd>/Klf3<+> PMID:23874215; Klf3<Gt(XS0187)Wtsi>/Klf3<Gt(XS0187)Wtsi> PMID:23874215
- Hbegf (heparin-binding EGF-like growth factor): Hbegf<tm1Dcl>/Hbegf<tm1Dcl> PMID:12773386
- Mus81 (MUS81 structure-specific endonuclease subunit): Mus81<tm1Esse>/Mus81<tm1Esse> PMID:17293478
- Ackr3 (atypical chemokine receptor 3): Ackr3<tm1.1Twb>/Ackr3<tm1.1Twb> PMID:21246655
- Hey2 (hairy/enhancer-of-split related with YRPW motif 2): Hey2<tm1Kkb>/Hey2<tm1Kkb> PMID:23288164
- Hoxa3 (homeobox A3): Hoxa3<tm1Mrc>/Hoxa3<tm1Mrc> PMID:1673020
- Adam19 (ADAM metallopeptidase domain 19): Adam19<Gt(Betageo)1Bbl>/Adam19<Gt(Betageo)1Bbl> PMID:14673146
- Kcnj8 (potassium inwardly-rectifying channel, subfamily J, member 8): Kcnj8<em1Nich>/Kcnj8<+> PMID:30089727
- Tnf (tumor necrosis factor): Tnf<tm2Gkl>/Tnf<+> PMID:29618659
- Wrn (Werner syndrome RecQ like helicase): Wrn<tm1Led>/Wrn<tm1Led> PMID:16330174
- Adamts19 (ADAM metallopeptidase with thrombospondin type 1 motif 19): Adamts19<tm4b(EUCOMM)Wtsi>/Adamts19<tm4b(EUCOMM)Wtsi> PMID:31844321; Adamts19<tm4a(EUCOMM)Wtsi>/Adamts19<tm4a(EUCOMM)Wtsi> PMID:31844321
- Nkx2-5 (NK2 homeobox 5): Nkx2-5<tm1Wehi>/Nkx2-5<+> PMID:11073884
- Plce1 (phospholipase C, epsilon 1): Plce1<tm1Tkat>/Plce1<tm1Tkat> PMID:15743817
- Egfr (epidermal growth factor receptor): Egfr<wa2>/Egfr<wa2> PMID:25997932
- Invs (inversin): Invs<inv>/Invs<inv> PMID:9664638
- Vgll4 (vestigial like family member 4): Vgll4<tm1b(EUCOMM)Hmgu>/Vgll4<tm1b(EUCOMM)Hmgu> PMID:30789911
- Sos1 (SOS Ras/Rac guanine nucleotide exchange factor 1): Sos1<tm1.2Rak>/Sos1<tm1.2Rak> PMID:21041952; Sos1<tm1.2Rak>/Sos1<+> PMID:21041952
- Galnt1 (polypeptide N-acetylgalactosaminyltransferase 1): Galnt1<tm1.1Jxm>/Galnt1<tm1.1Jxm> PMID:25615642
- Xlch: Xlch/? PMID:18424640
- Phc1 (polyhomeotic 1): Phc1<tm1Os>/Phc1<tm1Os> PMID:9367423
